Organism: Homo sapiens
Source: Harmonizome dataset PhosphoSitePlus Substrates of Kinases
Set type: kinase
Association: substrate-kinase associations from low-throughput or high-throughput phosphoproteomics data
Measurement: association by data aggregation

Genes (18):
- MMP14 (matrix metallopeptidase 14)
- MAPT (microtubule associated protein tau)
- NGFR (nerve growth factor receptor)
- RPS6KB2 (ribosomal protein S6 kinase B2)
- C5AR1 (complement C5a receptor 1)
- APTX (aprataxin)
- OPRM1 (opioid receptor mu 1)
- GSK3A (glycogen synthase kinase 3 alpha)
- GRK2 (G protein-coupled receptor kinase 2)
- GSK3B (glycogen synthase kinase 3 beta)
- KCNC4 (potassium voltage-gated channel subfamily C member 4)
- HSP90AA1 (heat shock protein 90 alpha family class A member 1)
- ARHGEF7 (Rho guanine nucleotide exchange factor 7)
- CHAT (choline O-acetyltransferase)
- AICDA (activation induced cytidine deaminase)
- CD5 (CD5 molecule)
- KIR3DL1 (killer cell immunoglobulin like receptor, three Ig domains and long cytoplasmic tail 1)
- DAB2 (DAB adaptor protein 2)

Gene list: PRKCG
protein kinase C, gamma. Protein kinase C (PKC) is a family of serine- and threonine-specific protein kinases that can be activated by calcium and second messenger diacylglycerol. PKC family members phosphorylate a wide variety of protein targets and are known to be involved in diverse cellular signaling pathways. PKC also serve as major receptors for phorbol esters, a class of tumor promoters. Each member of the PKC family has a specific expression profile and is believed to play distinct roles in cells. The protein encoded by this gene is one of the PKC family members. This protein kinase is expressed solely in the brain and spinal cord and its localization is restricted to neurons. It has been demonstrated that several neuronal functions, including long term potentiation (LTP) and long term depression (LTD), specifically require this kinase. Knockout studies in mice also suggest that this kinase may be involved in neuropathic pain development. Defects in this protein have been associated with neurodegenerative disorder spinocerebellar ataxia-14 (SCA14). [provided by RefSeq, Jul 2008] (NCBI Entrez Gene Database, 5582)
Link: http://www.ncbi.nlm.nih.gov/gene/5582
